Disease: paraplegia
Species: Homo sapiens
Database: Rat Genome Database disease ontology annotations
Description: Severe or complete loss of motor function in the lower extremities and lower portions of the trunk. This condition is most often associated with SPINAL CORD DISEASES, although BRAIN DISEASES; PERIPHERAL NERVOUS SYSTEM DISEASES; NEUROMUSCULAR DISEASES; and MUSCULAR DISEASES may also cause bilateral leg weakness.
Identifier: DOID:607
Synonyms: ataxic paraplegia; Cerebral Paraplegia; Flaccid Paraplegia; lower paraplegia; Paralysis, Legs; Paralysis, Lower Extremities
Parent terms: is a central nervous system disease; is a Paralysis
Child terms with annotated genes: SPOAN syndrome (1); hereditary spastic paraplegia (305); Hypomyelination with Brainstem and Spinal Cord Involvement and Leg Spasticity (1)
Evidence codes: EXP inferred from experiment; IAGP association of genotype and phenotype; ISO sequence orthology

Genes annotated directly (66):
- ABHD16A (abhydrolase domain containing 16A, phospholipase): IAGP from ClinVar PMID:25741868
- ATG7 (autophagy related 7): ISO PMID:23055316
- EGR2 (early growth response 2): IAGP from ClinVar
- MT-ATP6 (mitochondrially encoded ATP synthase 6): IAGP from ClinVar PMID:16217706; IAGP from ClinVar PMID:19626676
- AKT1 (AKT serine/threonine kinase 1): ISO PMID:18236467
- GJC2 (gap junction protein gamma 2): IAGP from ClinVar PMID:15192806; IAGP from ClinVar PMID:17576681; IAGP from ClinVar PMID:18094336; 5 more
- SAMD9L (sterile alpha motif domain containing 9 like): IAGP from ClinVar PMID:25741868
- BICD2 (BICD cargo adaptor 2): IAGP from ClinVar PMID:25741868
- ARSI (arylsulfatase family member I): IAGP from ClinVar PMID:25741868; IAGP from ClinVar PMID:28492532
- B4GALNT1 (beta-1,4-N-acetyl-galactosaminyltransferase 1): IAGP from ClinVar PMID:16199547; IAGP from ClinVar PMID:17576681; IAGP from ClinVar PMID:23746551; 3 more
- CPT1C (carnitine palmitoyltransferase 1C): IAGP from ClinVar PMID:25741868
- ERLIN2 (ER lipid raft associated 2): IAGP from ClinVar PMID:16199547; IAGP from ClinVar PMID:17576681; IAGP from ClinVar PMID:18414213; 3 more
- GBA2 (glucosylceramidase beta 2): IAGP from ClinVar PMID:16199547; IAGP from ClinVar PMID:17576681; IAGP from ClinVar PMID:23332916; 3 more
- ZFYVE26 (zinc finger FYVE-type containing 26): IAGP from ClinVar PMID:16199547; IAGP from ClinVar PMID:17576681; IAGP from ClinVar PMID:18394578; 7 more
- HPDL (4-hydroxyphenylpyruvate dioxygenase like): IAGP from ClinVar PMID:25741868; IAGP from ClinVar PMID:32707086; IAGP from ClinVar PMID:33970200
- MT-ND1 (mitochondrially encoded NADH dehydrogenase 1): IAGP from ClinVar PMID:10976107
- SPAST (spastin): IAGP from ClinVar; IAGP from ClinVar PMID:11309678; IAGP from ClinVar PMID:11359470; 6 more
- ZFYVE27 (zinc finger FYVE-type containing 27): IAGP from ClinVar PMID:16199547; IAGP from ClinVar PMID:16826525; IAGP from ClinVar PMID:17576681; 3 more
- REEP1 (receptor accessory protein 1): IAGP from ClinVar PMID:16826527; IAGP from ClinVar PMID:25741868
- TFG (trafficking from ER to golgi regulator): IAGP from ClinVar PMID:23479643
- MGME1 (mitochondrial genome maintenance exonuclease 1): IAGP from ClinVar PMID:25741868
- SACS (sacsin molecular chaperone): IAGP from ClinVar; IAGP from ClinVar PMID:10655055; IAGP from ClinVar PMID:14718707; 20 more
- KCNV2 (potassium voltage-gated channel modifier subfamily V member 2): IAGP from ClinVar PMID:17896311
- SLC16A2 (solute carrier family 16 member 2): IAGP from ClinVar PMID:15889350; IAGP from ClinVar PMID:15980113; IAGP from ClinVar PMID:16199547; 6 more
- AP4E1 (adaptor related protein complex 4 subunit epsilon 1): IAGP from ClinVar PMID:16199547; IAGP from ClinVar PMID:17576681; IAGP from ClinVar PMID:21620353; 3 more
- FARS2 (phenylalanyl-tRNA synthetase 2, mitochondrial): IAGP from ClinVar PMID:25741868
- SPTAN1 (spectrin alpha, non-erythrocytic 1): IAGP from ClinVar PMID:25741868
- COL4A1 (collagen type IV alpha 1 chain): IAGP from ClinVar PMID:23225343
- ABCC6 (ATP binding cassette subfamily C member 6): IAGP from ClinVar PMID:16410789
- FOXO4 (forkhead box O4): ISO PMID:18236467
- NIPA1 (NIPA magnesium transporter 1): IAGP from ClinVar PMID:25741868
- BECN1 (beclin 1): ISO PMID:23055316
- NHLRC1 (NHL repeat containing E3 ubiquitin protein ligase 1): IAGP from ClinVar PMID:12958597
- KIF5A (kinesin family member 5A): IAGP from ClinVar PMID:15452312; IAGP from ClinVar PMID:16199547; IAGP from ClinVar PMID:16476820; 15 more
- KIF1A (kinesin family member 1A): IAGP from ClinVar PMID:16199547; IAGP from ClinVar PMID:17576681; IAGP from ClinVar PMID:25265257; 1 more
- AP4S1 (adaptor related protein complex 4 subunit sigma 1): IAGP from ClinVar PMID:16199547; IAGP from ClinVar PMID:17576681; IAGP from ClinVar PMID:21620353; 3 more
- AP4B1 (adaptor related protein complex 4 subunit beta 1): IAGP from ClinVar PMID:18414213; IAGP from ClinVar PMID:22290197; IAGP from ClinVar PMID:32979048
- CTNNB1 (catenin beta 1): IAGP from ClinVar PMID:25741868
- SLC33A1 (solute carrier family 33 member 1): IAGP from ClinVar PMID:22243965; IAGP from ClinVar PMID:24583203; IAGP from ClinVar PMID:25741868; 1 more
- SPG7 (SPG7 matrix AAA peptidase subunit, paraplegin): EXP from CTD PMID:11549317; IAGP from ClinVar; IAGP from ClinVar PMID:16534102
- SMC1A (structural maintenance of chromosomes 1A): IAGP from ClinVar PMID:25741868
- CYP7B1 (cytochrome P450 family 7 subfamily B member 1): IAGP from ClinVar PMID:15007371; IAGP from ClinVar PMID:16199547; IAGP from ClinVar PMID:17576681; 10 more
- KDM5C (lysine demethylase 5C): IAGP from ClinVar PMID:15586325; IAGP from ClinVar PMID:17576681; IAGP from ClinVar PMID:18414213; 6 more
- NOS2 (nitric oxide synthase 2): ISO PMID:21959174
- IRF2BPL (interferon regulatory factor 2 binding protein like): IAGP from ClinVar PMID:25741868
- HSPD1 (heat shock protein family D (Hsp60) member 1): IAGP from ClinVar PMID:17072495; IAGP from ClinVar PMID:17576681; IAGP from ClinVar PMID:18414213; 6 more
- AP4M1 (adaptor related protein complex 4 subunit mu 1): IAGP from ClinVar PMID:24700674; IAGP from ClinVar PMID:25741868; IAGP from ClinVar PMID:32979048
- FA2H (fatty acid 2-hydroxylase): IAGP from ClinVar PMID:15337768; IAGP from ClinVar PMID:16199547; IAGP from ClinVar PMID:17576681; 8 more
- HYCC1 (hyccin PI4KA lipid kinase complex subunit 1): IAGP from ClinVar PMID:25741868
- ATP13A2 (ATPase cation transporting 13A2): IAGP from ClinVar PMID:25741868
- ATL1 (atlastin GTPase 1): IAGP from ClinVar PMID:15184642; IAGP from ClinVar PMID:25741868
- ALS2 (alsin Rho guanine nucleotide exchange factor ALS2): IAGP from ClinVar PMID:11586298
- L1CAM (L1 cell adhesion molecule): IAGP from ClinVar PMID:10469653; IAGP from ClinVar PMID:10632110; IAGP from ClinVar PMID:10797421; 15 more
- CAPN1 (calpain 1): IAGP from ClinVar PMID:25741868
- C19orf12 (chromosome 19 open reading frame 12): IAGP from ClinVar PMID:21981780
- CYP2U1 (cytochrome P450 family 2 subfamily U member 1): IAGP from ClinVar PMID:16199547; IAGP from ClinVar PMID:23176821; IAGP from ClinVar PMID:25741868; 2 more
- MTHFR (methylenetetrahydrofolate reductase): IAGP from ClinVar PMID:25741868
- SPG11 (SPG11 vesicle trafficking associated, spatacsin): IAGP from ClinVar PMID:19105190; IAGP from ClinVar PMID:25741868
- EPB41L4A (erythrocyte membrane protein band 4.1 like 4A): IAGP from ClinVar
- COA8 (cytochrome c oxidase assembly factor 8): IAGP from ClinVar PMID:25175347
- RNASEH2B (ribonuclease H2 subunit B): IAGP from ClinVar PMID:16845400
- VAMP1 (vesicle associated membrane protein 1): IAGP from ClinVar PMID:28492532
- AP5Z1 (adaptor related protein complex 5 subunit zeta 1): IAGP from ClinVar PMID:28492532
- RTN2 (reticulon 2): IAGP from ClinVar PMID:16199547; IAGP from ClinVar PMID:17576681; IAGP from ClinVar PMID:22232211; 3 more
- MTRFR (mitochondrial translation release factor in rescue): IAGP from ClinVar PMID:20598281; IAGP from ClinVar PMID:24284555; IAGP from ClinVar PMID:25741868; 1 more
- NEFL (neurofilament light chain): IAGP from ClinVar PMID:12477167

Further genes annotated to more specific terms (259):
TRPM3, STT3A, HNRNPUL2-BSCL2, ARL6IP1, SLC9A1, UCHL1, NUS1, TMCO1, COX20, SAMHD1, GAMT, MILR1, MARS1, TBC1D24, GABRB2, SPART, CIC, FUS, RYR1, LOC126862571, GFAP, THAP1, SPTSSA, SETBP1, TECPR2,
CHD3, CCDC88C, GLS, LAMB1, COL2A1, KLC2, ADCY5, CSF1R, PHF6, SNAPC4, TOMM70, UBE3A, PLP1, SETX, SLC6A1, GARS1, INO80, DMD, AP5B1, KIRREL3, DHX30, CCT5, MVK, DGKZ, TAF1,
MT-TH, HNRNPDL, L2HGDH, TUBB3, SNRNP200, BRAF, NDUFAF6, TBCD, PRKCE, MEF2C, TCEAL1, LRP5, ATP5MC3, LRBA, RNASEH2A, TBCK, CP, REEP2, ADAR, DDHD1, SLC34A3, KCNJ2, PCYT2, ARSB, DYNC1H1,
BRCA1, KCNC3, GAD1, CUL4B, ERLIN1, AMPD2, MARS2, SATB2, BSCL2, NONO, DSTYK, DCX, KCNB1, OPA3, PAFAH1B1, NHS, MRPS34, PUF60, IBA57, NRG1, COL6A2, SPG21, MORC2, KIF1C, COL9A3,
VPS37A, MAG, AGO2, CACNA1A, TBCB, MYT1, MT-ND4, HSPB1, COL6A3, TARS2, GABRB3, RTN4IP1, ECHS1, COL5A1, LMNA, GBE1, H1-4, TUBA1A, RNF170, LOC126806583, ENTPD1, SMARCA4, DHDDS, IGHMBP2, MT-CO1,
POLR3A, KMT2E, NUDT2, PDHA1, ANK2, SCN2A, FGG, SORL1, TBK1, CAMTA1, YARS1, CHD7, POLG, SLC6A3, KMT2C, NT5C2, HFE, SELENOI, VPS13A, PTEN, MSTO1, CASK, MIPEP, MUTYH, USP8,
NSD1, ZFR, KANSL1, TUBB4A, BORCS7, GNB1, C6orf47, PI4KA, FICD, KCNQ2, UBAP1, ELOVL4, ARHGEF9, DNAJC16, MYO7A, JAK3, WDR48, FLNA, KDM5B, EXT1, SARS2, AMFR, STUB1, CEP41, DNM1,
DARS1, GRIN1, PIEZO2, TTN, SLC1A4, TRPV4, ATP1A3, TMEM63C, PQBP1, ATN1, ATPAF2, KIDINS220, EARS2, ARID1B, CHCHD10, ALDH18A1, CACNA1S, MECP2, MFSD8, FGFR1, PLA2G6, SLC1A5, WASHC5, GRIN2B, MT-TK,
AP4B1-AS1, SOD1, PLEKHG5, COL5A3, DNM1L, DOK7, TCF4, TBR1, COL3A1, GNAS, FAT4, TWNK, NAA15, TGFB1, CNKSR2, KMT2B, DARS2, BDP1, CCDC82, MBOAT7, PGAP1, PNPLA6, ADGRB2, EZH1, CACNA1D,
CREBBP, ACTN2, ANKRD11, ATP7A, MAGEL2, FGA, PMPCB, CSMD1, CLCN1, CLCN4, TRMU, SPOP, RTTN, MED12, NFU1, KPNA3, THOC6, EHMT1, OPA1, MCOLN1, USP9X, MYH7, NSD2, VPS13D, NUBPL,
COL11A1, ABCA4, KIF4A, NPTN, DDHD2, ARID2, IFIH1, PAX5, ATM
